Gene set: MP_FUSED_METACARPAL_BONES
Species: Mus musculus
Database: MSigDB 2026.2.Mm, Mammalian Phenotype Ontology
Description: improper union of one or more of the five bones of the forepaws/hands that articulate proximally with the carpal bones and distally with the phalanges
Exact source: MP:0004639

Members (6):
- Zic2 (zinc finger protein of the cerebellum 2)
- Lrp4 (low density lipoprotein receptor-related protein 4)
- Sall1 (spalt like transcription factor 1)
- Fmn1 (formin 1)
- Hotair (HOX transcript antisense RNA (non-protein coding))
- Grem1 (gremlin 1, DAN family BMP antagonist)
